Organism: Gallus gallus
Source: Gene Ontology annotations
Aspect: biological process
Evidence codes: IEA electronic annotation

Genes annotated directly: involved in, IEA (4):
- GJA5 (gap junction protein alpha 5)
- FHL1 (four and a half LIM domains 1)
- LOC395944 (voltage-gated sodium channel SNS)
- A0A8V1A1B4

GO term: regulation of atrial cardiac muscle cell membrane depolarization
Any process that modulates the establishment or extent of a membrane potential in the depolarizing direction away from the resting potential in an atrial cardiomyocyte.
Identifier: GO:0060371
Synonyms: regulation of atrial cardiac muscle cell depolarization; regulation of atrial cardiomyocyte membrane depolarization
Parent terms: is a regulation of membrane depolarization
